Gene set: Oncostatin M
Species: Homo sapiens
Database: Enrichr library BioPlanet 2019
Set type: genes taking part in a curated pathway
Resource: https://tripod.nih.gov/bioplanet/

Genes (311):
USP9X, SELENBP1, CBS, EFNA1, CCNA2, PCOLCE, SOCS1, ANXA1, STX11, PCDH1, CST6, PLA2G4A, CKM, CEACAM6, ANXA9, S100A12, CCNB1, CRABP2, GPR37, PGF, CDK5R1, ADAMTS4, VIPR1, DSG1, EGFR,
CRLF1, LPL, IRS1, CDH8, ECM2, ANGPT2, BTC, KLF10, NPPB, RFC3, PDGFA, ITGB6, CXCL1, IL6, CALML3, MGLL, VTN, COL1A2, NOMO1, KLK1, HMGCR, WFDC5, ATP2B4, CSF3, S100A9,
BLMH, CYP1A2, BEX1, FETUB, MMP1, S100A7A, P2RX7, ICAM1, RGS16, LIFR, KLK7, STK4, CXCL8, TCEAL3, RAD23A, NRAS, S100A8, HP, EDN1, HGF, B2M, PRLR, BGLAP, CCL7, KRT8,
TCN1, MMP3, FGB, S100A7, SERPINB1, CXCL2, CKS1B, SLCO2B1, SRM, SERPINB4, FN1, KRT16, CTSH, LORICRIN, PRDM1, KRT6A, LGALS7, FOSL2, H1-0, DHCR24, CEBPD, IL4R, PLCB4, CCL11, TGFA,
MMP2, HIF1A, PTGS2, CDH11, CXCL12, SELP, JUNB, ACSL5, CDSN, CDKN1A, TGM2, ZBTB18, SERPINE1, IGFBP2, EVPL, DYRK3, TIMP4, RARG, VIM, STAT3, CCL2, HCAR3, IL6ST, CGB3, LYN,
CYP3A4, SULT2B1, SLC10A1, TIMP1, DNAJC3, NUAK1, CXCL6, GRIK2, RUNX2, TP53, DSG3, NAMPT, SYNM, LDHA, ABCG2, AKR1B10, MUSK, CHI3L1, PPARD, ITGB8, OAS1, MT3, CCL13, TPM1, BCL10,
HMOX1, EXOSC10, EPAS1, C1R, BBOX1, ZHX2, CCND1, COL1A1, FSHR, IVL, GAB1, KRT1, SAA1, EPHB3, SLC27A2, KRT10, SLCO1B3, UPK1A, PI3, ADIPOQ, CXCL5, HTR3A, CISH, CASP8, CTSB,
AMPD3, ABCC2, CDKN1B, HSD11B1, KRT14, ARHGEF12, IRF1, GART, HMGCS1, ATF3, TULP3, EPHB6, PGR, CHI3L2, MAP2K2, CCL20, CRP, SERPINA3, ALPL, DSG2, IER3, CASP4, MLLT11, SLCO1B1, DEFB4A,
MGMT, FOXN3, CXCL3, XDH, RNASE7, SOD2, IGFBP6, LCE2B, CALML5, PTTG1, NEDD4L, PTPN7, TIMP2, SLC22A7, DNAH17, SPRR2C, GJB5, CALB2, PGK1, MT2A, JUN, CH25H, DSC2, IL1R1, RRAD,
LCN2, KRT4, MCM7, HOXA9, PPARG, NOS2, C1S, ECM1, MSMB, CCL8, MMP13, STAT1, SERPINB2, SOCS3, ETS2, DNASE1L2, SYNE1, KRT7, CA6, STEAP1, DNM1L, CHL1, HSPA5, ITGAL, IBSP,
ITGAV, FLG, SLC22A1, LDLR, OSMR, CCL5, RRAGB, ESR1, CCN1, F3, CLDN4, HSD11B2, SELENOP, FBN2, CDA, AKR1C3, FLT1, PGGT1B, PCSK9, RNASE4, SLC16A3, CAMP, PTPRZ1, AADAC, AURKA,
RECK, HK2, IL11, MT1H, CCN2, MYC, HSPB3, ANXA3, AKR1C1, PLAT, HAMP, TNC, SECTM1, CCL21, PLAU, VEGFA, SKP2, SNCG, KRT18, KRT13, KIF5B, S100P, TNNC1, ACSL3, CSF2,
CCL1, ITGA4, KRT6B, F2R, PLAUR, MT1E, HSD17B2, IL13RA1, PTHLH, CDH3, NMB
